Organism: Homo sapiens
Source: DisGeNET, all sources
Class: Disease or Syndrome

Score 0.3 or more (4):
HSPB8 HSPB1 HSPB3 FBXO38

Score below 0.1, mostly text-mined (4):
HSPB2, PLA2G1B, YWHAZ, PLB1

Disease: Distal Hereditary Motor Neuropathy, Type II
UMLS: C3711384
